PMC3369932-pgen.1002751.s017.pdf-0-JAK1 JAK1
Homo sapiens, Enrichr library Rummagene kinases

Study: PMC3369932
Set type: gene sets mined from supplementary tables of open-access papers
Resource: https://rummagene.com/

Genes (14):
RPL13A, KMT2C, POLR3G, NKX3-2, B2M, NFAT5, FMNL3, TNRC6A, CERS6, HMGA2, MAP3K8, RNF6, ZNF532, ARHGEF10
